Organism: Sus scrofa
Source: Gene Ontology annotations
Aspect: biological process
Evidence codes: IBA biological aspect of ancestor; IEA electronic annotation

Genes annotated directly (2):
- PCBD1 (pterin-4 alpha-carbinolamine dehydratase 1): involved in, IEA
- PAH (phenylalanine hydroxylase): involved in, IBA

GO term: L-tyrosine biosynthetic process
The chemical reactions and pathways resulting in the formation of tyrosine, an aromatic amino acid, 2-amino-3-(4-hydroxyphenyl)propanoic acid.
Identifier: GO:0006571
Synonyms: tyrosine anabolism; tyrosine biosynthesis; tyrosine formation; tyrosine synthesis
Parent terms: is a aromatic amino acid biosynthetic process; is a erythrose 4-phosphate/phosphoenolpyruvate family amino acid biosynthetic process
